muscle weakness
Mus musculus (genes given as human orthologs), Harmonizome dataset MPO Gene-Phenotype Associations

Reduced strength of muscles. (Human Phenotype Ontology, HP_0001324)

Link: http://www.informatics.jax.org/searches/Phat.cgi?id=MP:0000747
Set type: phenotype
Association: gene-phenotype associations from phenotyping studies of knockout mice
Measurement: association by various assays depending on phenotype

Genes (59):
CFL2, LAMA2, AR, SCO2, MTM1, PEX5, PRKAB2, PAX7, PMP22, ASPA, KIF1B, MCM2, SCN8A, EPM2A, LDB3, GARS1, ACTA1, GAA, DYSF, DNM2, DNAJC5, PTRH2, ZMPSTE24, RAPSN, DMPK,
FIG4, MUSK, JSRP1, USP14, SLC34A1, NEB, ACHE, TBCE, NFATC3, HEXB, MGRN1, VPS54, AFG3L2, CNP, LMNA, DST, FBN2, CNTF, GALC, RYR1, SGCG, CACNA1A, SCN4A, CLP1, PSAP,
ABHD12, MYH1, VCP, MYH4, FKRP, MTERF2, SMS, VEGFA, GAN
